Organism: Sus scrofa
Source: TISSUES (Jensen lab), knowledge channel; confidence from 1 to 5
Aspect: BrendaTissueOBO

Genes annotated directly: confidence 4, UniProtKB-RC (4):
- HSPA6 (heat shock protein family A (Hsp70) member 6)
- LOC100624329 (zinc finger X-chromosomal protein)
- PSEN2 (presenilin 2)
- DGKA (diacylglycerol kinase alpha)

Further genes annotated to more specific terms (2):
IL12RB2, IL2

Term: lymphocyte
Any of the colorless weakly motile cells originating from stem cells and differentiating in lymphoid tissue (as of the thymus or bone marrow) that are the typical cellular elements of lymph, include the cellular mediators of immunity, and constitute 20 to 30 percent of the white blood cells of normal human blood.
Identifier: BTO:0000775
Parent terms: is a leukocyte; is a lymphoid cell
Child terms with annotated genes: lymphoblast (1); T-lymphocyte (1)
